Organism: Homo sapiens
Source: Harmonizome
Phenotype-causing gene mutations of human phenotypes from disease knowledgebases

## generalized osteosclerosis
An abnormal increase of bone mineral density with generalized involvement of the skeleton. (Human Phenotype Ontology, HP_0005789)
Genes: CLCN7, DHCR24, LRP5, PTH1R

## eeg with generalized slow activity
Diffuse slowing of cerebral electrical activity recorded along the scalp by electroencephalography (EEG). (Human Phenotype Ontology, HP_0010845)
Genes: CYP27A1

## cleft helix
A notched form of the helix of the ear. That is, a defect in the continuity of the helix, which may occur at any point along its length. (Human Phenotype Ontology, HP_0009902)
Genes: GNAI3, PLCB4

## talipes cavus equinovarus
Genes: NDRG1

## upper airway obstruction
Increased resistance to the passage of air in the upper airway. (Human Phenotype Ontology, HP_0002781)
Genes: F12, FGFR2, FGFR3

## slow decrease in visual acuity
Genes: MFN2, RP1L1

## bull's eye maculopathy
Progressive maculopathy characterized by concentric regions of hyper- and hypo-pigmentation. (Human Phenotype Ontology, HP_0011504)
Genes: ABCA4, CNGB3, RIMS1, TMCO1

## minicore (multicore) myopathy
Multiple small zones of sarcomeric disorganization and lack of oxidative activity (known as minicores) in muscle fibers. (Human Phenotype Ontology, HP_0003789)
Genes: CFL2, RYR1, SELENON

## bilateral single transverse palmar creases
The distal and proximal transverse palmar creases are merged into a single transverse palmar crease on both hands. (Human Phenotype Ontology, HP_0007598)
Genes: CCBE1, CHST3

## reduction of neutrophil motility
An abnormal reduction of the cell motility of neutrophils. (Human Phenotype Ontology, HP_0005400)
Genes: SLC35C1

## atrophy of the dentate nucleus
Genes: ATN1, WDR81

## tapered toe
The gradual reduction in girth of the digit from proximal to distal. (Human Phenotype Ontology, HP_0011309)
Genes: CPT2, FIG4

## myofibrillar myopathy
Myofibrillar structural changes characterized by abnormal intracellular accumulation of the intermediate filament desmin and other proteins. (Human Phenotype Ontology, HP_0003715)
Genes: BAG3, FHL1, FLNC, LDB3, MYOT

## mosaic corneal dystrophy
Genes: CHRDL1

## narrow foot
A foot for which the measured width is below the 5th centile for age; or, a foot that appears disproportionately narrow for its length. (Human Phenotype Ontology, HP_0001786)
Genes: ADK, PQBP1, SCARF2, TCF4

## enlarged fossa interpeduncularis
Genes: AHI1, INPP5E, TMEM216, TMEM67

## vertical supranuclear gaze palsy
A supranuclear gaze palsy is an inability to look in a vertical direction as a result of cerebral impairment. There is a loss of the voluntary aspect of eye movements, but, as the brainstem is still intact, all the reflex conjugate eye movements are normal. (Human Phenotype Ontology, HP_0000511)
Genes: DCTN1, NPC1, NPC2

## disseminated intravascular coagulation
Genes: PROS1, SERPIND1

## cutaneous mastocytosis
Genes: KIT

## abnormality of corneal endothelium
Abnormality of the corneal endothelium, that is, the single layer of cells on the inner surface of the cornea. (Human Phenotype Ontology, HP_0011488)
Genes: COL8A2, VSX1, ZEB1

## thoracic hemivertebrae
Absence of one half of the vertebral body in the thoracic spine. (Human Phenotype Ontology, HP_0008467)
Genes: ROR2

## intestinal pseudo-obstruction
Genes: FLNA, IDS, POLG

## pelvic girdle amyotrophy
Atrophy of the muscles of the pelvic girdle (also known as hip girdle), i.e., the gluteal muscles, the lateral rotators, the adductors, the psoas major and the iliacus muscle. (Human Phenotype Ontology, HP_0008946)
Genes: LMNA, VCP

## limb duplication
Genes: MIPOL1

## malformation of the hepatic ductal plate
Genes: IFT122

## macular hypoplasia
Underdevelopment of the macula lutea. (Human Phenotype Ontology, HP_0001104)
Genes: COL18A1, HMX1, LYST, SLC45A2

## abnormal humeral ossification
An anomaly of the process of formation of bone in the humerus. (Human Phenotype Ontology, HP_0012791)
Genes: DYM

## abnormality of vertebral epiphysis morphology
An anomaly of one or more epiphyses of one or more vertebrae. (Human Phenotype Ontology, HP_0100734)
Genes: COL2A1

## posterior lenticonus
A conical projection of the posterior surface of the lens, occurring as a developmental anomaly. (Human Phenotype Ontology, HP_0011502)
Genes: LAMB2

## absence of secondary sex characteristics
No secondary sexual characteristics are present at puberty. (Human Phenotype Ontology, HP_0008187)
Genes: SRY


Collection: HPO Gene-Disease Associations
